# foot epidermis

Organism: Mus musculus
Source: Alliance of Genome Resources curated wild-type expression
Aspect: anatomical structure

Genes expressed here (8):
- Fzd6 (frizzled class receptor 6): (TS24, knock-in reporter) PMID:21665003; (TS23, knock-in reporter) PMID:21665003; 1 more
- Atp1a1 (ATPase, Na+/K+ transporting, alpha 1 polypeptide): (TS24, RNA in situ) PMID:8203495
- Cdh2 (cadherin 2): (TS23, RNA in situ) PMID:21267068
- Ecm1 (extracellular matrix protein 1): (TS25, immunohistochemistry) PMID:11165938
- Bmp7 (bone morphogenetic protein 7): (TS23, RNA in situ) PMID:7490098
- Shc4 (SHC (Src homology 2 domain containing) family, member 4): (TS24, immunohistochemistry) PMID:21117147
- Zfhx4 (zinc finger homeodomain 4): (TS23, RNA in situ) PMID:21267068
- Gdf10 (growth differentiation factor 10): (TS23, RNA in situ) PMID:21267068

Further genes annotated to more specific terms (1):
Ppp1r1a

Identifier: EMAPA:18506
Parent terms: part of foot skin; part of hindlimb epidermis
Child terms with annotated genes: hindlimb digit epidermis (1)
